Organism: Xenopus tropicalis
Source: Gene Ontology annotations
Aspect: cellular component
Further genes annotated only to more specific terms: 405
Evidence codes: IBA biological aspect of ancestor; IEA electronic annotation; ISS sequence or structural similarity

Genes annotated directly (3):
- cpeb3 (cytoplasmic polyadenylation element binding protein 3): located in, ISS; IEA
- fmr1 (fragile X messenger ribonucleoprotein 1): located in, ISS; IEA
- shisa9 (shisa family member 9): located in, ISS; IEA

Genes annotated directly: located in, IEA (113):
abr, ache, bsn, cacnb4, cadps, cadps2, camkvl, cplx4, ctbp2, dgkq, dnmbp, dscaml1, enah, eps8, farp1, gabrb1, gabrb2, gabrb3, gap43, grin3a, grm2, gsg1, gsg1l2, gsg1l2l, hcrt,
htr2b, il1rapl2, itsn1, itsn2, kcnab2, kcnb1, kif1a, kif1b, lama5, lgi1, lman1l, LOC100491227, LOC100496398, lrfn1, lrfn1.2, lrfn2, lrfn4, lrfn5, magi2, mpdz, myo9a, nlgn1, nlgn2, nlgn4x, olfm1,
olfm2, olfm3, ophn1, pacsin1, pclo, pdlim4, pdzrn3, phactr1, pi4k2a, pick1, plaa, ppp1r9a, ppp1r9al, ppp1r9b, prkcg, psen1, ptprd, rapsn, rasgrp2, rimbp2, rims1, rims2, rims3, rims4, rps6kb1,
samd4a, samd4b, sdk2, septin8, slc17a6, slc17a7, slc17a8, slc1a1, slc30a3, slc8a1, slc8a2, slc8a3, snap23, snap25, snap47, snca, sorcs2, srgap3, srpx2, stx1a, syn2, syp, syt12, tbc1d24, tbc1d24.2,
tsc2, tspoap1, unc13a, unc13c, vamp1, vamp2, vamp3, vamp7, vwc2, vwc2l, vwc2l.2, wasf1, XB5845204

Genes annotated directly: located in, IEA | is active in, IBA (13):
calb2 dtna dnm2 dnm1 ptprn2 nlgn3 camkv dscam ptprn slc6a4 agrn dtnb fam107a

Genes annotated directly: is active in, IBA (121):
hrh4.e1, c1ql3, begain, syap1, plcxd3, cyfip2, doc2a, LOC116411747, hapln3, slc5a7, chrna6, chrnd, LOC100496796, adora3.2, cpeb4, hrh4.f7, lama2, chrm5, exoc4, hrh4.f2, sntb2, tiam1, lin7a, LOC101731452, cntnap1,
chrnb4, cyfip1, gpc6, c1ql4, adora1, syt7, ankrd16, gpc2, chrm3, gpc4, chrng, elmod1, map1s, rph3a, chrna7, pcdh8.2, chrna5, calb1, scgn, hrh4.d1, LOC116411746, ptchd1, map1b, c1ql1, hapln4,
htr3b, pcdh8l, hapln1, hrh4.g1, cbln4, cpeb2, itgb1, syt11, fbxo45, pcdh8, chrm1, cntnap4, chrnb1, cntnap2, acan, spg11, hrh4.f5, LOC100494266, XB1010847 [provisional], LOC116411749, LOC101734126, hrh4.g3, htr3a, grin1, chrm2,
egflam, chrm4, kidins220, LOC116410385, mx1, chrne, git1, syt4, map1a, cnih3, cbln2, chrna9, hrh4.f1, git2, chrnb2, c1ql2, chrna4, cadm1, ncan, vcan, kcna1, bcan, gpc1, LOC100487782, lin7b,
doc2b, c1qtnf3, hrh4.f6, LOC116411748, ankrd55, sntb1, actg1, cpeb1, dnm3, chrnb3, cntnap5, itgb3, chrna10, adora3, rph3al, lama4, chrna1, sorbs2, LOC101732933, zmynd19, lyl1

GO term: synapse
The junction between an axon of one neuron and a dendrite of another neuron, a muscle fiber or a glial cell. As the axon approaches the synapse it enlarges into a specialized structure, the presynaptic terminal bouton, which contains mitochondria and synaptic vesicles. At the tip of the terminal bouton is the presynaptic membrane; facing it, and separated from it by a minute cleft (the synaptic cleft) is a specialized area of membrane on the receiving cell, known as the postsynaptic membrane. In response to the arrival of nerve impulses, the presynaptic terminal bouton secretes molecules of neurotransmitters into the synaptic cleft. These diffuse across the cleft and transmit the signal to the postsynaptic membrane.
Identifier: GO:0045202
Synonyms: synaptic junction
Parent terms: is a cell junction
Child terms with annotated genes: neuromuscular junction (15); excitatory synapse (4); inhibitory synapse (2); synaptic membrane (227); Schaffer collateral - CA1 synapse (1); glycinergic synapse (4); presynapse (210); postsynapse (288); glutamatergic synapse (60); GABA-ergic synapse (18); neuron to neuron synapse (142)
